MIRLET7A3 (Homo sapiens): relations recorded in curated interaction databases

MIRLET7A3 interacts with ADARB1 (BioGRID) [PMID 28431233]; AIMP1 (BioGRID) [PMID 28431233]; AIMP2 (BioGRID) [PMID 28431233]; APOBEC3B (BioGRID) [PMID 28431233]; AQR (BioGRID) [PMID 28431233]; ATF1 (BioGRID) [PMID 28431233]; ATXN2L (BioGRID) [PMID 28431233]; C1QBP (BioGRID) [PMID 28431233]; CELF1 (BioGRID) [PMID 28431233]; CPSF1 (BioGRID) [PMID 28431233]; CPSF2 (BioGRID) [PMID 28431233]; CSTF1 (BioGRID) [PMID 28431233]; CSTF3 (BioGRID) [PMID 28431233]; DARS1 (BioGRID) [PMID 28431233]; DDX1 (BioGRID) [PMID 28431233]; DDX21 (BioGRID) [PMID 28431233]; DDX23 (BioGRID) [PMID 28431233]; DDX3X (BioGRID) [PMID 28431233]; DHX36 (BioGRID) [PMID 28431233]; DHX37 (BioGRID) [PMID 28431233]; EDC4 (BioGRID) [PMID 28431233]; EIF2AK2 (BioGRID) [PMID 28431233]; EPRS1 (BioGRID) [PMID 28431233]; ERAL1 (BioGRID) [PMID 28431233]; ESRP1 (BioGRID) [PMID 28431233].
MIRLET7A3 interacts with FAM98A (BioGRID) [PMID 28431233]; FUS (BioGRID) [PMID 28431233]; G3BP2 (BioGRID) [PMID 28431233]; GRSF1 (BioGRID) [PMID 28431233]; HNRNPA0 (BioGRID) [PMID 28431233]; HNRNPA1 (BioGRID) [PMID 28431233]; HNRNPA2B1 (BioGRID) [PMID 28431233]; HNRNPA3 (BioGRID) [PMID 28431233]; HNRNPF (BioGRID) [PMID 28431233]; HNRNPH1 (BioGRID) [PMID 28431233]; HNRNPH2 (BioGRID) [PMID 28431233]; HNRNPH3 (BioGRID) [PMID 28431233]; HNRNPK (BioGRID) [PMID 28431233]; HNRNPL (BioGRID) [PMID 28431233]; HNRNPM (BioGRID) [PMID 28431233]; HNRNPR (BioGRID) [PMID 28431233]; IARS1 (BioGRID) [PMID 28431233]; IGF2BP1 (BioGRID) [PMID 28431233]; IGF2BP2 (BioGRID) [PMID 28431233]; IGF2BP3 (BioGRID) [PMID 28431233]; KARS1 (BioGRID) [PMID 28431233]; KHSRP (BioGRID) [PMID 29020972]; LARP7 (BioGRID) [PMID 28431233]; LARS1 (BioGRID) [PMID 28431233]; LIN28A (BioGRID) [PMID 28431233].
MIRLET7A3 interacts with LIN28B (BioGRID) [PMID 28431233]; LRPPRC (BioGRID) [PMID 28431233]; MARS1 (BioGRID) [PMID 28431233]; MATR3 (BioGRID) [PMID 28431233]; MSI1 (BioGRID) [PMID 28431233]; MSI2 (BioGRID) [PMID 28431233]; MYEF2 (BioGRID) [PMID 28431233]; NOL6 (BioGRID) [PMID 28431233]; NONO (BioGRID) [PMID 28431233]; NUDT16L1 (BioGRID) [PMID 28431233]; NUDT21 (BioGRID) [PMID 28431233]; NUFIP2 (BioGRID) [PMID 28431233]; PDCD11 (BioGRID) [PMID 28431233]; PLOD1 (BioGRID) [PMID 28431233]; PRMT1 (BioGRID) [PMID 28431233]; PTBP1 (BioGRID) [PMID 28431233]; PUM1 (BioGRID) [PMID 28431233]; PUM2 (BioGRID) [PMID 28431233]; PURA (BioGRID) [PMID 28431233]; PURB (BioGRID) [PMID 28431233]; QARS1 (BioGRID) [PMID 28431233]; RARS1 (BioGRID) [PMID 28431233]; RBFOX2 (BioGRID) [PMID 28431233]; RBM10 (BioGRID) [PMID 28431233]; RBM12B (BioGRID) [PMID 28431233].
MIRLET7A3 interacts with RBM14 (BioGRID) [PMID 28431233]; RBM14-RBM4 (BioGRID) [PMID 28431233]; RBM4 (BioGRID) [PMID 28431233]; RTCA (BioGRID) [PMID 28431233]; RTCB (BioGRID) [PMID 28431233]; SF3B1 (BioGRID) [PMID 28431233]; SF3B2 (BioGRID) [PMID 28431233]; SF3B3 (BioGRID) [PMID 28431233]; SF3B4 (BioGRID) [PMID 28431233]; SFPQ (BioGRID) [PMID 28431233]; SPOUT1 (BioGRID) [PMID 28431233]; STRBP (BioGRID) [PMID 28431233]; SUGP2 (BioGRID) [PMID 28431233]; SYMPK (BioGRID) [PMID 28431233]; SYNCRIP (BioGRID) [PMID 28431233]; TAF15 (BioGRID) [PMID 28431233]; TENT2 (BioGRID) [PMID 28431233]; TRA2A (BioGRID) [PMID 28431233]; TRA2B (BioGRID) [PMID 28431233]; TRIM25 (BioGRID) [PMID 28431233]; TRMT10C (BioGRID) [PMID 28431233]; U2SURP (BioGRID) [PMID 28431233]; UPF1 (BioGRID) [PMID 28431233]; UTP20 (BioGRID) [PMID 28431233]; YBX1 (BioGRID) [PMID 28431233].
MIRLET7A3 interacts with YBX3 (BioGRID) [PMID 28431233]; ZFR (BioGRID) [PMID 28431233]; ZNF346 (BioGRID) [PMID 28431233].